# BL457 (TCERG1)

Organism: Homo sapiens
Source: Harmonizome dataset NURSA Protein Complexes
Set type: protein complex
Association: protein-protein complex associations by identification of protein in complex recovered using IP-MS
Measurement: protein complex by immuno-precipitation followed by mass spectrometry

Genes (191):
ACTG1, ACTL6A, ACTN3, AMBRA1, ANXA2, BHLHE40, BLM, CACYBP, CCT3, CCT5, CCT6A, CDC5L, CDKN2AIP, CEP55, CLDN24, CMAS, CPSF6, CSNK2A1, CUL5, DCD, DDX17, DDX19A, DDX21, DDX39A, DDX3Y,
DDX5, DDX52, DEK, DHX15, DNTTIP1, DSP, EBNA1BP2, EEF1A1, EEF1A2, EHD4, EIF4A2, EXOSC2, FASN, FBLN1, FHL3, FLNA, FN1, GAPDH, GCN1, GTF2I, GTF2IRD1, GTF3C1, GTF3C5, HCFC1, HEATR4,
HIRIP3, HNRNPA1, HNRNPH1, HNRNPLL, HNRNPM, HNRNPR, HNRNPU, HSP90AA1, HSP90AB1, HSPA1B, HSPA1L, HSPA2, HSPA4, HSPA5, HSPA6, HSPA8, HSPD1, ILF2, INTS1, ISX, KDM1A, KHDRBS1, KHSRP, KIF22, KIFC1,
KPNA1, LAMA2, LDHA, LIG3, LMNA, LOC646976, MAD1L1, MATR3, MKI67, MVB12A, MVP, MYO1E, NAT10, NDRG1, NEB, NKRF, NOLC1, NOP2, NOP56, NPM1, NUCLEOLIN, NUMA1, NUP98, NVL, OCRL,
PARP1, PCBP1, PCBP2, PDCD6, PHF8, POLDIP3, POLR1A, POLR1B, POLR1C, POLR1E, POLR2E, PRPF19, PRPF31, PRPH, PTBP1, PTBP2, PUF60, QKI, RACGAP1, RANGAP1, RAVER1, RBBP7, RBM10, RBMX, RFC1,
RFC2, RFC3, RFC4, RIF1, RMC1, RPA1, RPL10A, RPL11, RPL31, RPL7, RPL7A, RPLP0, RPRD2, RPS14, RPS3, RPS3A, RPS4Y1, RPS4Y2, RPS8, RUVBL1, RUVBL2, SCAF1, SEC31A, SEPTIN9, SFPQ,
SLTM, SMARCA4, SMARCA5, SMC1A, SNRNP200, SPATS2, SRRM2, TAF9, TARDBP, TARS1, TCERG1, TCERG1L, TCOF1, TCP1, TOP1, TOP2A, TOP2B, TSG101, TSN, TSNAX, TUBA1C, TUBA3E, TUBB, TUBB2A, TUBB4B,
TUBB6, TUBB7P, U2AF1, UBAP1, UBAP2L, UBTF, UTP18, VIM, VPS28, VPS37A, VPS37B, VPS37C, WAC, WBP11, XRCC5, XRCC6
